GOMF_PYRIMIDINE_NUCLEOTIDE_BINDING
Homo sapiens, MSigDB 2026.2.Hs, GO molecular function

pyrimidine nucleotide binding

Exact source: GO:0019103

Members (5):
- DCTPP1 (dCTP pyrophosphatase 1)
- MTPAP (mitochondrial poly(A) polymerase)
- NT5C (5', 3'-nucleotidase, cytosolic)
- DUT (deoxyuridine triphosphatase)
- HSP90AA1 (heat shock protein 90 alpha family class A member 1)
